# GMEB2 (glucocorticoid modulatory element binding protein 2)

Organism: Homo sapiens
Source: DoRothEA, low-confidence levels D and E
Confidence scale: A (highest, curated) to E (lowest, predicted from motifs or co-expression)

Confidence E, positive mode of regulation (638):
A3GALT2, AAR2, ABCC4, ABCF3, ABHD11, ABHD16A, ABI3BP, ABL1, ACOD1, ACOX2, ACRBP, ADAM15, ADCY6, ADGRE2, ADIPOR2, ADNP2, AEN, AFP, AGO2, AHI1, AIFM2, AJUBA, AK4, AKAP8, AKTIP,
AMPH, ANK3, ANKLE2, ANKRD54, ANKRD9, AP3D1, AP5S1, AP5Z1, ARFGAP1, ARFIP2, ARHGEF28, ARMC5, ASB6, ASPSCR1, ATAD3B, ATG13, ATG2A, ATG4B, ATN1, ATP11B, ATP13A1, ATP6V0A1, AUP1, AVIL, AXIN1,
B3GAT3, BAG6, BAHD1, BANP, BAP1, BAZ2B, BCAR1, BCL6, BCO2, BCR, BET1L, BICRA, BIN3, BLTP1, BRD1, BRD2, BRD4, BRPF1, BZW2, CACTIN, CALHM5, CAPN15, CASKIN2, CCAR2, CCDC120,
CCDC171, CCDC54, CCDC85C, CCDC9, CCL26, CD2BP2, CD40LG, CDC34, CDC42SE1, CDK11B, CDK9, CDKN2AIP, CEACAM19, CENPB, CEP170B, CGA, CHD1, CHD2, CHD8, CHERP, CHFR, CHI3L1, CHST3, CIC, CLASRP,
CLCF1, CLCN7, CNGA4, CNOT9, CNST, CNTF, CPSF4, CPSF7, CROCC, CRTC2, CSNK1D, CSNK1E, CSNK1G2, CTC1, CTDP1, CTSV, CTU2, CWC25, CXCL17, DAB2IP, DAGLA, DAPK3, DAZAP1, DCAF4, DCP1A,
DDX23, DDX27, DDX51, DDX56, DDX59, DDX6, DECR1, DGKA, DGKD, DGKQ, DHX30, DHX34, DHX37, DLGAP4, DNAJC2, DNM3, DNMT1, DOT1L, DPH1, DPM1, DPP8, DRC4, DSC2, DSE, DSTN,
DTNB, DUS1L, DUS3L, DVL1, DYNC1H1, E2F4, E4F1, EDC3, EDC4, EEF2, EGF, EGLN2, EHMT1, EIF1, EIF2B3, EIF2B4, EIF2B5, EIF3B, EIF3H, EIF5AL1, ELK1, ELL, EMCN, EMD, EOGT,
EPOP, EXOC6B, F8, FAF2, FAM120A, FAM193A, FAM219A, FBRS, FBRSL1, FBXL12, FBXW11, FEZ2, FHIP1B, FHIP2B, FKBP6, FLOT1, FMO1, FOLH1, FOXK1, FOXK2, FRMD8, FURIN, G6PC1, GABPB2, GAK,
GALNT13, GATAD2A, GATD1, GCN1, GDF9, GGA3, GIGYF1, GMEB1, GOLGA5, GOSR1, GPAT4, GPS2, GRAMD1A, GRIP2, GRK2, GTF2E2, GTPBP1, GTPBP2, GTPBP6, GULP1, H2AC20, H2BC5, H2BC9, H3C7, HABP2,
HADHB, HBB, HCFC1, HDAC4, HEATR5B, HELZ2, HGS, HIC2, HIRA, HNRNPM, HOMER2, HPS4, HPS6, HSF1, IBA57, IFRD2, IGF2, IL19, IL1R2, IL20, IL2RA, IL6ST, ILKAP, IMMT, INPP1,
INTS1, INTS11, INTS15, IPO8, IRGQ, IST1, JARID2, JMJD6, KAT8, KBTBD12, KDM2A, KDM4B, KDM6B, KHNYN, KHSRP, KIAA0232, KIAA0319L, KLC2, KLHDC4, KLHL36, KMT2B, KXD1, L3MBTL2, LAMA5, LAYN,
LEMD2, LIAS, LIG4, LIN37, LMNB1, LRP12, LRRC41, LRRC7, LRRC74A, MAFG, MAP1S, MAP2K7, MAP3K6, MAP3K7, MAPK10, MAPK8, MAPKAPK2, MBD1, MCL1, MCM5, MCTS1, MED15, MEST, MFSD12, MGAT1,
MGRN1, MKNK2, MLLT1, MLXIP, MNT, MOCS3, MPDZ, MRGPRD, MROH1, MRPL21, MRPL28, MRPL45, MTA1, MTCH1, MTURN, MYBPHL, MYNN, MYO9B, NAB2, NACA2, NADSYN1, NAT9, NAXD, NCAPH2, NCKAP1,
NCLN, NCOA5, NCOA7, NCOR2, NDFIP1, NEBL, NECTIN4, NEDD4L, NELFA, NGDN, NOC2L, NPHP4, NPLOC4, NPM1, NR1H2, NSMF, NUP85, OGFR, OR2L8, OR52N2, OR7A10, OSBP, OSCP1, OSER1, OTOR,
PABPC4, PACRG, PCIF1, PCNX3, PCSK1, PDLIM5, PDXK, PELP1, PER1, PER2, PHC2, PHEX, PHF10, PHRF1, PIK3C2A, PIP4P1, PIP5K1C, PKM, PLAAT5, PLAGL1, PLEKHM1, PLEKHM2, PLK3, PLS3, PLSCR1,
PM20D2, PMPCA, POFUT2, POGLUT3, POLB, POLDIP3, POLN, POLR1C, POLR3E, POLRMT, POM121, POM121C, PPAN, PPARD, PPP1R12C, PPP1R37, PPP2R2D, PPP6R2, PROS1, PRPF40A, PRR14, PRRC2A, PRRC2B, PTBP1, PTCD1,
PTK2, PTPN1, PTPRD, PUS1, QRFPR, QSOX2, QTRT2, R3HDM2, R3HDM4, RAB40AL, RAB9A, RABL6, RALGDS, RANBP3, RAVER1, RBBP6, RBCK1, RBFOX1, RBM10, RBM14, RBM26, RBMY1B, RBMY1D, RBMY1F, RBMY1J,
REG1B, RELA, RESF1, REXO1, RFC2, RFNG, RIMS2, RIOK3, RNF114, RNF126, RNF144A, RNF4, RNPS1, RPGR, RPL21, RPL23, RPL9, RPS3, RRP1, RRP12, RSAD1, RSF1, RTKN2, RUBCN, SAFB,
SAMD4B, SAP30BP, SBF1, SBNO2, SCAF1, SCN2A, SCN3A, SCO2, SCP2, SCRN1, SDHAF1, SEC16A, SEH1L, SEL1L, SENP3, SENP8, SERP1, SETD1A, SF1, SF3A2, SGSH, SGTA, SH2D3A, SH3BGRL, SH3TC1,
SIRT6, SIRT7, SLC12A7, SLC25A28, SLC25A37, SLC26A3, SLC2A14, SLC35B4, SLC5A6, SLC66A2, SLC75A1, SLC9A8, SLC9C2, SLU7, SMAP2, SMG5, SMPD4, SMURF1, SMYD4, SMYD5, SNAPC4, SNIP1, SOX5, SP3, SPATA2,
SPATA2L, SPDYA, SPINK9, SPOUT1, SRSF7, STAM, STK25, STK33, STK35, STK40, STRBP, STRN4, STX4, STYK1, SUCLG2, SUPT5H, SUPV3L1, SURF6, SVEP1, SYVN1, TBCCD1, TCF25, TCF4, TCL1B, TENT4A,
TFAM, THOC6, THTPA, TICRR, TIMM44, TIPARP, TJAP1, TJP2, TLNRD1, TMEM150A, TMEM184B, TMEM67, TMEM86B, TMEM9, TMEM94, TNFRSF10B, TNFRSF10D, TNIP2, TNRC18, TNS4, TOE1, TOPORS, TPD52L2, TRABD, TRAPPC4,
TRIM16L, TRIM28, TRIM39, TRIM50, TRIM73, TRIM74, TRMT1, TRPA1, TSLIG3A, TSPYL4, TSSC4, TTC3, TTC32, TXLNA, TXLNG, UBALD1, UBALD2, UBAP1, UBE2J2, UBE2O, ULK1, UMAD1, UPF1, URGCP, URM1,
USP20, USP22, USP25, USP29, USP36, USP42, USP48, USP7, VPS37B, VPS37C, VPS4A, VPS51, WARS1, WBP2, WDR13, WDR37, WDR5, WDR74, WHAMM, WHR1, WIZ, XAB2, XPC, YIF1B, YJU2,
YJU2B, YTHDF1, ZBED8L, ZBTB17, ZBTB35, ZC3H18, ZC3H3, ZC3H7B, ZCCHC3, ZDHHC23, ZFYVE27, ZGPAT, ZNF227, ZNF263, ZNF274, ZNF296, ZNF316, ZNF317, ZNF324, ZNF335, ZNF385D, ZNF394, ZNF395, ZNF408, ZNF446,
ZNF449, ZNF521, ZNF579, ZNF598, ZNF628, ZNF653, ZNF672, ZNF705D, ZNF746, ZNF783, ZNF787, ZNF839, ZSCAN5A
